# regulation of circadian rhythm

Organism: Homo sapiens
Source: Gene Ontology annotations
Aspect: biological process
Evidence codes: IBA biological aspect of ancestor; IDA direct assay; IEA electronic annotation; IMP mutant phenotype; ISS sequence or structural similarity; NAS non-traceable author statement; TAS traceable author statement

Any process that modulates the frequency, rate or extent of a circadian rhythm. A circadian rhythm is a biological process in an organism that recurs with a regularity of approximately 24 hours.

Genes annotated directly (26):
- RBX1 (ring-box 1): involved in, NAS PMID:17463251; NAS PMID:23452855
- SKP1 (S-phase kinase associated protein 1): involved in, NAS PMID:17463251; NAS PMID:23452855
- HNF4A (hepatocyte nuclear factor 4 alpha): involved in, IMP PMID:30530698; IEA
- NR1H3 (nuclear receptor subfamily 1 group H member 3): involved in, TAS PMID:18511497
- CSNK1D (casein kinase 1 delta): involved in, ISS; IBA
- EZH2 (enhancer of zeste 2 polycomb repressive complex 2 subunit): involved in, IMP PMID:16717091; IEA
- OPN3 (opsin 3): involved in, NAS PMID:10234000
- PPP1CA (protein phosphatase 1 catalytic subunit alpha): involved in, IMP PMID:21712997; IBA; IEA
- UBE3A (ubiquitin protein ligase E3A): involved in, IMP PMID:24728990; IEA
- PROX1 (prospero homeobox 1): involved in, IMP PMID:23723244
- FBXL21P (F-box and leucine rich repeat protein 21, pseudogene): involved in, NAS PMID:23452855; IEA
- CUL1 (cullin 1): involved in, NAS PMID:17463251; NAS PMID:23452855
- USP7 (ubiquitin specific peptidase 7): involved in, IDA PMID:27123980
- CDK1 (cyclin dependent kinase 1): involved in, IMP PMID:27238018
- PPP1CB (protein phosphatase 1 catalytic subunit beta): involved in, IMP PMID:21712997; IBA; IEA
- PPP1CC (protein phosphatase 1 catalytic subunit gamma): involved in, IMP PMID:21712997; IBA; IEA
- SIAH2 (siah E3 ubiquitin protein ligase 2): involved in, IMP PMID:26392558; IEA
- FBXW7 (F-box and WD repeat domain containing 7): involved in, IMP PMID:27238018; IBA; IEA
- BTRC (beta-transducin repeat containing E3 ubiquitin protein ligase): involved in, IDA PMID:15917222
- KDM2A (lysine demethylase 2A): involved in, IMP PMID:26037310
- FBXL3 (F-box and leucine rich repeat protein 3): involved in, IMP PMID:17463251; NAS PMID:17463251; IEA
- SPSB4 (splA/ryanodine receptor domain and SOCS box containing 4): involved in, IMP PMID:26392558
- HNRNPD (heterogeneous nuclear ribonucleoprotein D): involved in, IMP PMID:24423872
- OPN4 (opsin 4): involved in, ISS; IBA; IEA
- USP9X (ubiquitin specific peptidase 9 X-linked): involved in, IMP PMID:29626158
- TIMELESS (timeless circadian regulator): involved in, IMP PMID:23418588; IEA

Genes annotated directly: involved in, ISS; IEA (32):
- ADCY1 (adenylate cyclase 1)
- ATG7 (autophagy related 7)
- BHLHE40 (basic helix-loop-helix family member e40)
- CCAR2 (cell cycle and apoptosis regulator 2)
- CLOCK (clock circadian regulator)
- CRY1 (cryptochrome circadian regulator 1)
- CRY2 (cryptochrome circadian regulator 2)
- CSNK1E (casein kinase 1 epsilon)
- DRD4 (dopamine receptor D4)
- GSK3B (glycogen synthase kinase 3 beta)
- HDAC3 (histone deacetylase 3)
- ID2 (inhibitor of DNA binding 2)
- MAGEL2 (MAGE family member L2)
- MAPK9 (mitogen-activated protein kinase 9)
- MTOR (mechanistic target of rapamycin kinase)
- NOCT (nocturnin)
- NONO (non-POU domain containing octamer binding)
- NR1D1 (nuclear receptor subfamily 1 group D member 1)
- NR1D2 (nuclear receptor subfamily 1 group D member 2)
- PER1 (period circadian regulator 1)
- PML (PML nuclear body scaffold)
- PPARA (peroxisome proliferator activated receptor alpha)
- PPARGC1A (PPARG coactivator 1 alpha)
- PRKAA1 (protein kinase AMP-activated catalytic subunit alpha 1)
- PRKAA2 (protein kinase AMP-activated catalytic subunit alpha 2)
- PRKCG (protein kinase C gamma)
- PRKDC (protein kinase, DNA-activated, catalytic subunit)
- PSPC1 (paraspeckle component 1)
- RORB (RAR related orphan receptor B)
- SFPQ (splicing factor proline and glutamine rich)
- SIRT6 (sirtuin 6)
- TOP2A (DNA topoisomerase II alpha)

Genes annotated directly: involved in, ISS (7):
- KLF10 (KLF transcription factor 10)
- MAPK10 (mitogen-activated protein kinase 10)
- MAPK8 (mitogen-activated protein kinase 8)
- PER2 (period circadian regulator 2)
- PPARG (peroxisome proliferator activated receptor gamma)
- ROCK2 (Rho associated coiled-coil containing protein kinase 2)
- SRRD (SRR1 domain containing)

Genes annotated directly: involved in, IEA (4):
- DDB1 (damage specific DNA binding protein 1)
- MAGED1 (MAGE family member D1)
- RORA (RAR related orphan receptor A)
- TARDBP (TAR DNA binding protein)

Complexes and other annotated entities (2):
- SCF E3 ubiquitin ligase complex, FBXL21 variant: involved in, NAS PMID:23452855
- SCF E3 ubiquitin ligase complex, FBXL3 variant: involved in, NAS PMID:17463251

Further genes annotated to more specific terms (47):
ADA, ADORA1, ADORA2A, ADRB1, ATOH7, BMAL1, BMAL2, CARTPT, CHRNB2, CIPC, CRH, CRTC1, CSF2, DRD2, FBXW11, FXR1, GHRH, GHRHR, GHRL, GNA11, GNAQ, HCRTR2, KAT5, KCNA2, MTA1,
MTNR1B, NKX2-1, NLGN1, NMU, NPS, OPN5, PARP1, PASD1, PDE6B, PER3, PIWIL2, PTGDS, PTGER1, RBM4, RBM4B, RORC, SIK1, SIN3A, THRAP3, TP53, USP2, ZFHX3

Identifier: GO:0042752
Parent terms: is a regulation of biological process
Regulates: regulates circadian rhythm
Child terms with annotated genes: entrainment of circadian clock (27); regulation of circadian sleep/wake cycle (24); positive regulation of circadian rhythm (19); negative regulation of circadian rhythm (13); regulation of locomotor rhythm (2)
